Organism: Homo sapiens
Source: DGIdb

Targets (9):
- ALDH1A1 (aldehyde dehydrogenase 1 family member A1): DTC
- CYP1A2 (cytochrome P450 family 1 subfamily A member 2): DTC
- CYP2C19 (cytochrome P450 family 2 subfamily C member 19): DTC
- CYP2C9 (cytochrome P450 family 2 subfamily C member 9): DTC
- EHMT2 (euchromatic histone lysine methyltransferase 2): DTC
- HPGD (15-hydroxyprostaglandin dehydrogenase): DTC
- MAPK1 (mitogen-activated protein kinase 1): DTC
- TP53 (tumor protein p53): DTC
- VDR (vitamin D receptor): DTC

Compound: CHRYSENE-1,4-DIONE
